Pan troglodytes: curated Gene Ontology annotations (part 6 of 7)
Source: UniProt-GOA
Evidence codes: EXP inferred from experiment; IDA direct assay; IPI physical interaction; ISS sequence or structural similarity; NAS non-traceable author statement; ND no data

negative regulation of protein targeting to membrane (biological process, GO:0090315)
- GDI1: involved in, ISS

negative regulation of release of cytochrome c from mitochondria (biological process, GO:0090201)
- IFI6: involved in, ISS

negative regulation of satellite cell differentiation (biological process, GO:1902725)
- MSTN: involved in, ISS

negative regulation of serine-type endopeptidase activity (biological process, GO:1900004)
- CR1: involved in, ISS

negative regulation of serotonin secretion (biological process, GO:0014063)
- HTR1B: involved in, ISS
- LIRa: involved in, ISS

negative regulation of skeletal muscle satellite cell proliferation (biological process, GO:1902723)
- MSTN: involved in, ISS

negative regulation of skeletal muscle tissue development (biological process, GO:0048642)
- TGFB1: involved in, ISS

negative regulation of smooth muscle cell proliferation (biological process, GO:0048662)
- ANG: involved in, ISS

negative regulation of smoothened signaling pathway (biological process, GO:0045879)
- GPC3: involved in, ISS

negative regulation of steroid biosynthetic process (biological process, GO:0010894)
- NR0B1: acts upstream of, ISS

negative regulation of stress-activated MAPK cascade (biological process, GO:0032873)
- MYC: involved in, ISS
- PPIA: involved in, ISS

negative regulation of substrate adhesion-dependent cell spreading (biological process, GO:1900025)
- RCC2: involved in, ISS

negative regulation of syncytium formation by plasma membrane fusion (biological process, GO:0034242)
- ERVW-1 (Syncytin-1): involved in, ISS
- ERVFRD-1 (Syncytin-2): involved in, ISS

negative regulation of telomere maintenance (biological process, GO:0032205)
- ERCC1: involved in, ISS

negative regulation of toll-like receptor signaling pathway (biological process, GO:0034122)
- NFKBIL1: involved in, ISS

negative regulation of transcription by RNA polymerase II (biological process, GO:0000122)
- FNIP1: involved in, ISS
- DDX5: involved in, ISS
- ZHX1: involved in, ISS
- FNIP2: involved in, ISS
- FLCN: involved in, ISS

negative regulation of transcription elongation by RNA polymerase II (biological process, GO:0034244)
- PPP1R10: involved in, ISS

negative regulation of transforming growth factor beta production (biological process, GO:0071635)
- LIRa: involved in, ISS

negative regulation of translation in response to stress (biological process, GO:0032055)
- ANG: involved in, ISS

negative regulation of tumor necrosis factor production (biological process, GO:0032720)
- LIRa: involved in, ISS
- NFKBIL1: involved in, ISS

negative regulation of type II interferon production (biological process, GO:0032689)
- LIRa: involved in, ISS

nephric duct morphogenesis (biological process, GO:0072178)
- LHX1: involved in, ISS

nervous system development (biological process, GO:0007399)
- CHRNA6: involved in, ISS
- TPP1: involved in, ISS

nervous system process (biological process, GO:0050877)
- CHRNA4: involved in, ISS

neural crest cell fate specification (biological process, GO:0014036)
- GSC: involved in, ISS
- SOX9: involved in, ISS

neural precursor cell proliferation (biological process, GO:0061351)
- NDUFS2: involved in, ISS

neural tube closure (biological process, GO:0001843)
- DEAF1: involved in, ISS

neurofilament cytoskeleton organization (biological process, GO:0060052)
- SOD1: involved in, ISS

neurogenesis (biological process, GO:0022008)
- NDUFS2: involved in, ISS
- CDK5RAP2: involved in, ISS

neuromuscular junction development (biological process, GO:0007528)
- ALS2: involved in, ISS

neuron differentiation (biological process, GO:0030182)
- FUT9: involved in, ISS

neuron migration (biological process, GO:0001764)
- POMGNT2: involved in, ISS
- DNAAF4: involved in, ISS

neuron projection development (biological process, GO:0031175)
- APP: involved in, ISS
- APOE: involved in, ISS

neuron projection morphogenesis (biological process, GO:0048812)
- ALS2: involved in, ISS

neuron remodeling (biological process, GO:0016322)
- APP: involved in, ISS

neuronal signal transduction (biological process, GO:0023041)
- MACO1: involved in, ISS

neuronal stem cell division (biological process, GO:0036445)
- FUT9: involved in, ISS

neutrophil activation (biological process, GO:0042119)
- ANXA1: involved in, ISS
- CAMP: involved in, ISS

neutrophil chemotaxis (biological process, GO:0030593)
- CCL3: involved in, ISS
- PPIA: involved in, ISS

neutrophil clearance (biological process, GO:0097350)
- XKR8: involved in, ISS

neutrophil migration (biological process, GO:1990266)
- EMP2: involved in, ISS

nose development (biological process, GO:0043584)
- MSX1: involved in, ISS

notochord formation (biological process, GO:0014028)
- CRB2: involved in, ISS

nuclear-transcribed mRNA catabolic process (biological process, GO:0000956)
- DDX5: involved in, ISS

nucleosome assembly (biological process, GO:0006334)
- SOX9: involved in, ISS
- HMGB2: involved in, ISS

nucleotide-binding oligomerization domain containing 2 signaling pathway (biological process, GO:0070431)
- NOD2: involved in, ISS

nucleotide-excision repair (biological process, GO:0006289)
- ERCC1: involved in, ISS
- BRCA2: involved in, ISS

obsolete vesicle docking (biological process, GO:0048278)
- CAV2: involved in, ISS PMID:12743374

olfactory bulb development (biological process, GO:0021772)
- FUT1: involved in, ISS

oligodendrocyte progenitor proliferation (biological process, GO:0070444)
- ADGRG1: involved in, ISS

oligopeptide transport (biological process, GO:0006857)
- CDH17: involved in, ISS

oligosaccharide metabolic process (biological process, GO:0009311)
- FUT5: involved in, ISS
- FUT4: involved in, ISS
- ST6GAL2: involved in, ISS
- FUT3: involved in, ISS

oocyte maturation (biological process, GO:0001556)
- TUBB8: involved in, ISS

ossification involved in bone maturation (biological process, GO:0043931)
- XYLT1: involved in, ISS

osteoblast differentiation (biological process, GO:0001649)
- CCL3: involved in, ISS
- MSX2: involved in, ISS

osteoclast development (biological process, GO:0036035)
- G2HGS7: involved in, ISS

osteoclast fusion (biological process, GO:0072675)
- CD81: involved in, ISS

otic vesicle formation (biological process, GO:0030916)
- SOX9: involved in, ISS

outer dynein arm assembly (biological process, GO:0036158)
- DNAAF4: involved in, ISS

ovarian follicle development (biological process, GO:0001541)
- SOD1: involved in, ISS

oviduct development (biological process, GO:0060066)
- LHX1: involved in, ISS

oviduct epithelium development (biological process, GO:0035846)
- LHX1: involved in, ISS

p38MAPK cascade (biological process, GO:0038066)
- MAPK14: involved in, ISS

paramesonephric duct development (biological process, GO:0061205)
- LHX1: involved in, ISS

pattern specification process (biological process, GO:0007389)
- LHX1: involved in, ISS

peptide catabolic process (biological process, GO:0043171)
- TPP1: involved in, ISS

peptidyl-L-cysteine S-palmitoylation (biological process, GO:0018230)
- ZDHHC8: involved in, ISS

peptidyl-methionine modification (biological process, GO:0018206)
- APOA2: involved in, ISS

peptidyl-tyrosine autophosphorylation (biological process, GO:0038083)
- DDR1: involved in, ISS

peripheral nervous system myelin maintenance (biological process, GO:0032287)
- SOD1: involved in, ISS

phagocytosis (biological process, GO:0006909)
- LEP: involved in, ISS
- ANXA1: involved in, ISS

phagocytosis, engulfment (biological process, GO:0006911)
- GSN: involved in, ISS (has input collagen type I trimer)

phosphate-containing compound metabolic process (biological process, GO:0006796)
- TGFB1: involved in, ISS

phosphatidylserine exposure on apoptotic cell surface (biological process, GO:0070782)
- XKR9: involved in, ISS
- XKR4: involved in, ISS
- XKR8: involved in, ISS

phospholipase C-activating G protein-coupled receptor signaling pathway (biological process, GO:0007200)
- MRGPRX2: involved in, ISS
- HTR2C: involved in, ISS
- OPRM1: involved in, ISS
- ADGRG1: involved in, ISS

phospholipase C-activating serotonin receptor signaling pathway (biological process, GO:0007208)
- HTR2C: involved in, ISS

phototransduction, visible light (biological process, GO:0007603)
- GNA11: involved in, ISS (occurs in pinealocyte)
- CHRM1: involved in, ISS (occurs in pinealocyte)
- GNAQ: involved in, ISS (occurs in pinealocyte)

pituitary gland development (biological process, GO:0021983)
- HESX1: involved in, ISS

plasma membrane raft assembly (biological process, GO:0044854)
- EMP2: involved in, ISS

platelet activation (biological process, GO:0030168)
- PPIA: involved in, ISS

platelet aggregation (biological process, GO:0070527)
- PPIA: involved in, ISS

polysaccharide biosynthetic process (biological process, GO:0000271)
- FUT9: involved in, ISS

positive chemotaxis (biological process, GO:0050918)
- MET (Hepatocyte growth factor receptor): involved in, ISS

positive regulation of B cell activation (biological process, GO:0050871)
- CD81: involved in, ISS

positive regulation of B cell apoptotic process (biological process, GO:0002904)
- FNIP1: involved in, ISS
- IL10: involved in, ISS

positive regulation of B cell receptor signaling pathway (biological process, GO:0050861)
- CD81: involved in, ISS

positive regulation of BMP signaling pathway (biological process, GO:0030513)
- CRB2: involved in, ISS (has input UniProtKB:P21275)

positive regulation of CD4-positive, alpha-beta T cell proliferation (biological process, GO:2000563)
- CD81: involved in, ISS

positive regulation of CD8-positive, alpha-beta cytotoxic T cell extravasation (biological process, GO:2000454)
- FADD: involved in, ISS

positive regulation of DNA damage response, signal transduction by p53 class mediator (biological process, GO:0043517)
- DDX5: involved in, ISS

positive regulation of DNA repair (biological process, GO:0045739)
- BRCA1: involved in, NAS PMID:12242698

positive regulation of DNA-templated transcription (biological process, GO:0045893)
- GLI3: involved in, ISS
- LHX1: involved in, ISS
- TGFBR1: involved in, ISS
- MYC: involved in, ISS
- TGFB3: involved in, ISS
- BRCA2: involved in, ISS
- BRCA1: involved in, ISS
- PPARGC1A: involved in, ISS
- CDK5RAP2: involved in, ISS

positive regulation of ERK1 and ERK2 cascade (biological process, GO:0070374)
- DSTYK: involved in, ISS
- CCL3: involved in, ISS
- MC5R: involved in, ISS
- OPRM1: involved in, ISS
- C5AR1: involved in, ISS
- FGF2: involved in, ISS

positive regulation of MAPK cascade (biological process, GO:0043410)
- LEP: involved in, ISS
- CD81: involved in, ISS
- MOS: involved in, ISS (happens during female meiotic nuclear division); involved in, ISS (happens during female meiotic nuclear division; has input UniProtKB:Q63844; has input UniProtKB:P63085)
- SOD1: acts upstream of or within, ISS
- TRIM5: involved in, ISS
- PPIA: involved in, ISS

positive regulation of NLRP3 inflammasome complex assembly (biological process, GO:1900227)
- MYD88: involved in, ISS

positive regulation of Rho protein signal transduction (biological process, GO:0035025)
- ADGRG1: involved in, ISS

positive regulation of SMAD protein signal transduction (biological process, GO:0060391)
- TGFB2: involved in, ISS
- TGFB1: involved in, ISS

positive regulation of T cell activation via T cell receptor contact with antigen bound to MHC molecule on antigen presenting cell (biological process, GO:2001190)
- CD81: involved in, ISS

positive regulation of T cell mediated cytotoxicity (biological process, GO:0001916)
- FADD: involved in, ISS

positive regulation of T cell proliferation (biological process, GO:0042102)
- LEP: involved in, ISS
- ANXA1: involved in, ISS

positive regulation of T cell receptor signaling pathway (biological process, GO:0050862)
- CD81: involved in, ISS

positive regulation of T-helper 1 cell differentiation (biological process, GO:0045627)
- ANXA1: involved in, ISS

positive regulation of T-helper 2 cell cytokine production (biological process, GO:2000553)
- CD81: involved in, ISS

positive regulation of TOR signaling (biological process, GO:0032008)
- LEP: involved in, ISS
- HTR6: involved in, ISS
- FLCN: involved in, ISS

positive regulation of TORC1 signaling (biological process, GO:1904263)
- FNIP2: involved in, ISS

positive regulation of activated T cell proliferation (biological process, GO:0042104)
- FADD: involved in, ISS

positive regulation of adaptive immune response (biological process, GO:0002821)
- FADD: involved in, ISS

positive regulation of adenosine receptor signaling pathway (biological process, GO:0060168)
- ACP3: involved in, ISS

positive regulation of amyloid-beta clearance (biological process, GO:1900223)
- APOE: involved in, ISS

positive regulation of amyloid-beta formation (biological process, GO:1902004)
- CASP3: involved in, ISS

positive regulation of angiogenesis (biological process, GO:0045766)
- EMP2: involved in, ISS
- FGF2: involved in, ISS

positive regulation of anterior head development (biological process, GO:2000744)
- LHX1: involved in, ISS

positive regulation of apoptotic process (biological process, GO:0043065)
- TNF: involved in, ISS
- LIRa: involved in, ISS
- FLCN: involved in, ISS

positive regulation of autophagy (biological process, GO:0010508)
- IFNG: involved in, ISS

positive regulation of axon extension (biological process, GO:0045773)
- VIM: involved in, ISS
- MAPT: involved in, ISS

positive regulation of axon extension involved in axon guidance (biological process, GO:0048842)
- MEGF8: involved in, ISS (occurs in trigeminal nerve; occurs in dorsal root ganglion; occurs in radial nerve; occurs in vagus nerve)

positive regulation of blood coagulation (biological process, GO:0030194)
- ST3GAL4: involved in, ISS

positive regulation of blood vessel endothelial cell migration (biological process, GO:0043536)
- FGF2: involved in, ISS
- TGFB1: involved in, ISS

positive regulation of branching involved in ureteric bud morphogenesis (biological process, GO:0090190)
- LHX1: involved in, ISS
- SOX9: involved in, ISS

positive regulation of cGAS/STING signaling pathway (biological process, GO:0141111)
- TRIM10: involved in, ISS

positive regulation of calcium ion transport (biological process, GO:0051928)
- CCL3: involved in, ISS

positive regulation of calcium-mediated signaling (biological process, GO:0050850)
- CCL3: involved in, ISS

positive regulation of canonical NF-kappaB signal transduction (biological process, GO:0043123)
- NOD2: involved in, ISS
- TRIM5: involved in, ISS

positive regulation of canonical Wnt signaling pathway (biological process, GO:0090263)
- GPC3: involved in, ISS

positive regulation of cardiac epithelial to mesenchymal transition (biological process, GO:0062043)
- EMP2: involved in, ISS

positive regulation of cardiac muscle hypertrophy (biological process, GO:0010613)
- PDE9A: involved in, ISS

positive regulation of cardioblast differentiation (biological process, GO:0051891)
- TGFB2: involved in, ISS

positive regulation of cartilage development (biological process, GO:0061036)
- BMPR2: involved in, ISS
- BMPR1B: involved in, ISS

positive regulation of cell adhesion (biological process, GO:0045785)
- TFE3: involved in, ISS
- ADGRG1: involved in, ISS

positive regulation of cell adhesion mediated by integrin (biological process, GO:0033630)
- TGFB2: involved in, ISS

positive regulation of cell cycle (biological process, GO:0045787)
- MSX1: involved in, ISS

positive regulation of cell cycle phase transition (biological process, GO:1901989)
- ZNF16: involved in, ISS

positive regulation of cell migration (biological process, GO:0030335)
- CCL3: involved in, ISS
- TGFB1: involved in, ISS

positive regulation of cell migration involved in sprouting angiogenesis (biological process, GO:0090050)
- FGF2: involved in, ISS

positive regulation of cell population proliferation (biological process, GO:0008284)
- TGFB2: involved in, ISS
- EMP2: involved in, ISS
- SOX9: involved in, ISS
- TGFB3: involved in, ISS
- IL3: involved in, ISS
- ZNF16: involved in, ISS
- AR: involved in, ISS
- TGFB1: involved in, ISS

positive regulation of cell-cell adhesion (biological process, GO:0022409)
- FUT3: involved in, ISS

positive regulation of cell-matrix adhesion (biological process, GO:0001954)
- FUT1: involved in, ISS

positive regulation of centriole elongation (biological process, GO:1903724)
- CPAP: involved in, ISS

positive regulation of chemokine production (biological process, GO:0032722)
- MRGPRX2: involved in, ISS

positive regulation of chemotaxis (biological process, GO:0050921)
- TGFB1: involved in, ISS

positive regulation of cholesterol efflux (biological process, GO:0010875)
- APOA1: involved in, ISS
- ZDHHC8: involved in, ISS

positive regulation of chondrocyte differentiation (biological process, GO:0032332)
- SOX9: involved in, ISS

positive regulation of collagen biosynthetic process (biological process, GO:0032967)
- TGFB3: involved in, ISS
- TGFB1: involved in, ISS

positive regulation of cytokine production (biological process, GO:0001819)
- MRGPRX2: involved in, ISS
- SOD1: involved in, ISS
- IL10: involved in, ISS

positive regulation of cytokinesis (biological process, GO:0032467)
- PKP4: involved in, ISS

positive regulation of defense response to virus by host (biological process, GO:0002230)
- LIRa: involved in, ISS in interaction with taxon 11676

positive regulation of dendrite morphogenesis (biological process, GO:0050775)
- CUX1: involved in, ISS (occurs in cortical layer II; occurs in cortical layer III)

positive regulation of dopamine receptor signaling pathway (biological process, GO:0060161)
- CAV2: involved in, ISS PMID:15569306

positive regulation of embryonic development (biological process, GO:0040019)
- LHX1: involved in, ISS

positive regulation of endocytosis (biological process, GO:0045807)
- GPC3: involved in, ISS

positive regulation of endothelial cell chemotaxis (biological process, GO:2001028)
- MET: involved in, ISS

positive regulation of endothelial cell migration (biological process, GO:0010595)
- FUT1: involved in, ISS

positive regulation of endothelial cell proliferation (biological process, GO:0001938)
- TGFBR1: involved in, ISS
- ANG: involved in, ISS

positive regulation of endothelial cell-matrix adhesion (biological process, GO:1904906)
- FUT1: involved in, ISS

positive regulation of epidermal growth factor receptor signaling pathway (biological process, GO:0045742)
- TGFB1: acts upstream of, ISS

positive regulation of epithelial cell differentiation (biological process, GO:0030858)
- SOX9: involved in, ISS

positive regulation of epithelial cell migration (biological process, GO:0010634)
- TGFB2: involved in, ISS
- SOX9: involved in, ISS
- VIM: involved in, ISS

positive regulation of epithelial cell proliferation (biological process, GO:0050679)
- MYC: involved in, ISS
- SOX9: involved in, ISS
- C5AR1: involved in, ISS

positive regulation of epithelial to mesenchymal transition (biological process, GO:0010718)
- TGFB2: involved in, ISS
- CRB2: involved in, ISS (occurs in primitive streak)
- TGFB3: involved in, ISS
- AGT: involved in, ISS
- TGFB1: involved in, ISS

positive regulation of erythrocyte differentiation (biological process, GO:0045648)
- ZNF16: involved in, ISS

positive regulation of establishment of protein localization (biological process, GO:1904951)
- CPAP: involved in, ISS

positive regulation of exocytosis (biological process, GO:0045921)
- MC5R: involved in, ISS

positive regulation of fibroblast growth factor receptor signaling pathway (biological process, GO:0045743)
- DSTYK: involved in, ISS

positive regulation of fibroblast migration (biological process, GO:0010763)
- TGFB1: involved in, ISS

positive regulation of fibroblast proliferation (biological process, GO:0048146)
- MYC: involved in, ISS

positive regulation of flagellated sperm motility involved in capacitation (biological process, GO:0060474)
- DEFB1: involved in, ISS

positive regulation of focal adhesion assembly (biological process, GO:0051894)
- ROCK1: involved in, ISS

positive regulation of gastrulation (biological process, GO:2000543)
- LHX1: involved in, ISS

positive regulation of gene expression (biological process, GO:0010628)
- SRY: involved in, ISS
- TGFBR1: involved in, ISS
- SOX9: involved in, ISS
- HMGB2: involved in, ISS
- CCL3: involved in, ISS
- ACTC1: involved in, ISS (has input UniProtKB:E1C3A6)
- LIRa: involved in, ISS
- AR: involved in, ISS

positive regulation of gene expression via chromosomal CpG island demethylation (biological process, GO:0044029)
- APEX1: involved in, ISS

positive regulation of growth hormone receptor signaling pathway (biological process, GO:0060399)
- MBD5: involved in, ISS

positive regulation of heart contraction (biological process, GO:0045823)
- TGFB2: involved in, ISS

positive regulation of inflammatory response (biological process, GO:0050729)
- IL13 (Interleukin-13): involved in, ISS
- CCL3: involved in, ISS

positive regulation of inflammatory response to antigenic stimulus (biological process, GO:0002863)
- CD81: involved in, ISS

positive regulation of insulin secretion (biological process, GO:0032024)
- PDX1 (Pancreas/duodenum homeobox protein 1): involved in, ISS

positive regulation of integrin biosynthetic process (biological process, GO:0045726)
- TGFB2: acts upstream of, ISS

positive regulation of interleukin-1 beta production (biological process, GO:0032731)
- MYD88: involved in, ISS
- CCL3: involved in, ISS

positive regulation of interleukin-12 production (biological process, GO:0032735)
- LEP: involved in, ISS

positive regulation of interleukin-17 production (biological process, GO:0032740)
- TGFB1: involved in, ISS

positive regulation of interleukin-2 production (biological process, GO:0032743)
- ANXA1: involved in, ISS

positive regulation of interleukin-6 production (biological process, GO:0032755)
- LEP: involved in, ISS

positive regulation of interleukin-8 production (biological process, GO:0032757)
- LEP: involved in, ISS
- DEFA5: involved in, ISS
- APOA2: involved in, ISS

positive regulation of isotype switching to IgA isotypes (biological process, GO:0048298)
- TGFB1: involved in, ISS

positive regulation of kidney development (biological process, GO:0090184)
- SOX9: involved in, ISS

positive regulation of kinase activity (biological process, GO:0033674)
- DSTYK: involved in, ISS
- ZNF16: involved in, ISS

positive regulation of lamellipodium assembly (biological process, GO:0010592)
- MSTN: involved in, ISS

positive regulation of lens fiber cell differentiation (biological process, GO:1902748)
- FGF2: involved in, ISS

positive regulation of leukocyte tethering or rolling (biological process, GO:1903238)
- FUT4: involved in, ISS
- ST3GAL4: involved in, ISS

positive regulation of mRNA splicing, via spliceosome (biological process, GO:0048026)
- RBMX: involved in, ISS

positive regulation of macroautophagy (biological process, GO:0016239)
- IL4 (Interleukin-4): involved in, ISS

positive regulation of macrophage chemotaxis (biological process, GO:0010759)
- MSTN: involved in, ISS

positive regulation of male gonad development (biological process, GO:2000020)
- SOX9: involved in, ISS

positive regulation of megakaryocyte differentiation (biological process, GO:0045654)
- ZNF16: involved in, ISS

positive regulation of mesenchymal cell proliferation (biological process, GO:0002053)
- SOX9: involved in, ISS

positive regulation of mesenchymal stem cell differentiation (biological process, GO:2000741)
- SOX9: involved in, ISS

positive regulation of microtubule polymerization (biological process, GO:0031116)
- MAPT: involved in, ISS

positive regulation of mitophagy (biological process, GO:1901526)
- NOD2: involved in, ISS

positive regulation of mitotic cell cycle (biological process, GO:0045931)
- APP: involved in, ISS

positive regulation of myoblast differentiation (biological process, GO:0045663)
- MAPK14: involved in, ISS
- XKR8: involved in, ISS

positive regulation of myoblast fusion (biological process, GO:1901741)
- MAPK14: involved in, ISS

positive regulation of myotube differentiation (biological process, GO:0010831)
- MAPK14: involved in, ISS

positive regulation of natural killer cell chemotaxis (biological process, GO:2000503)
- CCL3: involved in, ISS

positive regulation of natural killer cell degranulation (biological process, GO:0043323)
- KLRC2: involved in, ISS

positive regulation of natural killer cell mediated cytotoxicity (biological process, GO:0045954)
- KLRC2: involved in, ISS
- KLRK1: involved in, ISS

positive regulation of nephron tubule epithelial cell differentiation (biological process, GO:2000768)
- LHX1: involved in, ISS

positive regulation of neurogenesis (biological process, GO:0050769)
- OPRM1: involved in, ISS

positive regulation of neuron apoptotic process (biological process, GO:0043525)
- TGFB2: involved in, ISS
- CCL3: involved in, ISS

positive regulation of neuron differentiation (biological process, GO:0045666)
- ATOH1: involved in, ISS

positive regulation of neuron projection development (biological process, GO:0010976)
- FUT9: involved in, ISS

positive regulation of neurotransmitter secretion (biological process, GO:0001956)
- BGLAP: involved in, ISS

positive regulation of neutrophil migration (biological process, GO:1902624)
- MRGPRX2: involved in, ISS
- FUT4: involved in, ISS

positive regulation of nuclear cell cycle DNA replication (biological process, GO:0010571)
- ATRX: involved in, ISS

positive regulation of odontogenesis (biological process, GO:0042482)
- MSX1: involved in, ISS

positive regulation of p38MAPK cascade (biological process, GO:1900745)
- LEP: involved in, ISS

positive regulation of phagocytosis (biological process, GO:0050766)
- APOA1: involved in, ISS
- AHSG: involved in, ISS
- IL2RB: involved in, ISS
- APOA2: involved in, ISS

positive regulation of phosphatidylinositol 3-kinase/protein kinase B signal transduction (biological process, GO:0051897)
- LEP: involved in, ISS
- TGFB2: involved in, ISS

positive regulation of phospholipid efflux (biological process, GO:1902995)
- APOA1: involved in, ISS

positive regulation of presynaptic membrane organization (biological process, GO:1901631)
- LRP4: involved in, ISS

positive regulation of protein catabolic process (biological process, GO:0045732)
- GPC3: involved in, ISS

positive regulation of protein import into nucleus (biological process, GO:0042307)
- TGFB1: involved in, ISS

positive regulation of protein localization (biological process, GO:1903829)
- VIM: involved in, ISS

positive regulation of protein metabolic process (biological process, GO:0051247)
- TGFB1: involved in, ISS

positive regulation of protein phosphorylation (biological process, GO:0001934)
- FGF2: involved in, ISS
- PPIA: involved in, ISS

positive regulation of protein processing (biological process, GO:0010954)
- TNP2: involved in, ISS

positive regulation of protein processing in phagocytic vesicle (biological process, GO:1903923)
- GSN: involved in, ISS (has input collagen type I trimer)

positive regulation of protein secretion (biological process, GO:0050714)
- TGFB2: involved in, ISS
- ANG: involved in, ISS

positive regulation of protein-containing complex assembly (biological process, GO:0031334)
- TGFB1: involved in, ISS

positive regulation of pyroptotic inflammatory response (biological process, GO:0140639)
- ZDHHC5: involved in, ISS

positive regulation of receptor clustering (biological process, GO:1903911)
- CD81: involved in, ISS

positive regulation of receptor signaling pathway via JAK-STAT (biological process, GO:0046427)
- LEP: involved in, ISS

positive regulation of serine-type endopeptidase activity (biological process, GO:1900005)
- CR1: involved in, ISS

positive regulation of sprouting angiogenesis (biological process, GO:1903672)
- FUT1: involved in, ISS
- FGF2: involved in, ISS

positive regulation of stress-activated MAPK cascade (biological process, GO:0032874)
- TGFB2: involved in, ISS

positive regulation of superoxide anion generation (biological process, GO:0032930)
- TGFB1: involved in, ISS

positive regulation of synapse assembly (biological process, GO:0051965)
- IL1RAPL1: involved in, ISS

positive regulation of synaptic transmission (biological process, GO:0050806)
- LGI1: involved in, ISS

positive regulation of telomere maintenance (biological process, GO:0032206)
- ATRX: involved in, ISS

positive regulation of termination of RNA polymerase II transcription, poly(A)-coupled (biological process, GO:2000806)
- PPP1R10: involved in, ISS

positive regulation of timing of catagen (biological process, GO:0051795)
- TGFB2: involved in, ISS

positive regulation of transcription by RNA polymerase II (biological process, GO:0045944)
- MYC: involved in, ISS
- SOX9: involved in, ISS
- NOD2: involved in, ISS
- TFE3: involved in, ISS
- RBMX: involved in, ISS
- PPARGC1A: involved in, ISS
- EIF4A1: involved in, ISS
- ATRX: involved in, ISS
- IL10: involved in, ISS
- AR: involved in, ISS
- TGFB1: involved in, ISS
- MITF (BHLH domain-containing protein): involved in, ISS

positive regulation of transcription elongation by RNA polymerase II (biological process, GO:0032968)
- PPP1R10: involved in, ISS
- CCNT1: involved in, ISS

positive regulation of transforming growth factor beta receptor signaling pathway (biological process, GO:0030511)
- FLCN: involved in, ISS

positive regulation of translation (biological process, GO:0045727)
- ABCF1: involved in, ISS

positive regulation of tumor necrosis factor production (biological process, GO:0032760)
- LEP: involved in, ISS
- CCL3: involved in, ISS

positive regulation of type II interferon production (biological process, GO:0032729)
- FADD: involved in, ISS
- LIRa: involved in, ISS

positive regulation of vascular endothelial growth factor signaling pathway (biological process, GO:1900748)
- ADGRG1: involved in, ISS

positive regulation of voltage-gated sodium channel activity (biological process, GO:1905152)
- SCN1B: involved in, ISS

positive regulation of wound healing (biological process, GO:0090303)
- ANXA1: involved in, ISS

post-embryonic development (biological process, GO:0009791)
- LHX1: involved in, ISS

postsynaptic membrane assembly (biological process, GO:0097104)
- LRP4: involved in, ISS

potassium ion transmembrane transport (biological process, GO:0071805)
- KCNK2: involved in, ISS

potassium ion transport (biological process, GO:0006813)
- KCNS1: involved in, ISS
